Organism: Mus musculus
Source: Alliance of Genome Resources disease annotations
Evidence codes: IEA electronic annotation

Associated genes (1):
- Drd5 (dopamine receptor D5): implicated via orthology, IEA based on DRD5 (Hsa)

Further genes annotated to more specific terms (1):
Fbxo7

Disease: blepharospasm
A focal dystonia that is characterized by the involuntary, forcible contraction of the muscles controlling eye blinks.
Identifier: DOID:529
Synonyms: blepharospasms
Parent terms: is a focal dystonia; is a eyelid disease
Child terms with annotated genes: Parkinson's disease 15 (1)
